Organism: Mus musculus
Source: Gene Ontology annotations
Aspect: biological process
Evidence codes: IBA biological aspect of ancestor; IDA direct assay; IEA electronic annotation; IMP mutant phenotype; ISO sequence orthology; ISS sequence or structural similarity

Genes annotated directly (6):
- Aldh18a1 (aldehyde dehydrogenase 18 family, member A1): involved in, IDA PMID:10037775; IEA; ISS; ISO
- Noxred1 (NADP+ dependent oxidoreductase domain containing 1): involved in, IBA
- Oat (ornithine aminotransferase): involved in, IEA; ISO PMID:23024808
- Pycr1 (pyrroline-5-carboxylate reductase 1): involved in, IMP PMID:37432745; IEA; ISS; IBA; 1 more
- Pycr2 (pyrroline-5-carboxylate reductase family, member 2): involved in, IMP PMID:33734376; IEA; ISS; IBA; 1 more
- Pycr3 (pyrroline-5-carboxylate reductase 3): involved in, IEA; ISS; IBA; ISO; 1 more

GO term: L-proline biosynthetic process
The chemical reactions and pathways resulting in the formation of L-proline, an L-enantiomer of a chiral, cyclic, nonessential alpha-amino acid found in peptide linkage in proteins.
Identifier: GO:0055129
Parent terms: is a L-proline metabolic process; is a glutamate family amino acid biosynthetic process
